sodium-dependent phosphate transport
Xenopus laevis, Gene Ontology annotations

The directed movement of phosphate into, out of or within a cell, or between cells, by means of some agent such as a transporter or pore, by a mechanism dependent upon sodium ions.

Identifier: GO:0044341
Parent terms: is a phosphate ion transport
Aspect: biological process
Evidence codes: IEA electronic annotation; ISS sequence or structural similarity

Genes annotated directly (4):
- slc17a7.S (solute carrier family 17 (vesicular glutamate transporter), member 7 S homeolog): acts upstream of or within, ISS
- slc34a2.L (solute carrier family 34 member 2 L homeolog): acts upstream of or within, IEA
- slc34a2.S (solute carrier family 34 member 2 S homeolog): acts upstream of or within, IEA
- slc34a3.L (solute carrier family 34 (type II sodium/phosphate cotransporter), member 3 L homeolog): acts upstream of or within, IEA
